# transport vesicle membrane

Organism: Macaca mulatta
Source: Gene Ontology annotations
Aspect: cellular component
Evidence codes: IEA electronic annotation

The lipid bilayer surrounding a transport vesicle.

Genes annotated directly: located in, IEA (28):
- SORL1 (sortilin related receptor 1)
- SYT10 (synaptotagmin 10)
- ECE2 (endothelin converting enzyme 2)
- ITPR1 (inositol 1,4,5-trisphosphate receptor type 1)
- PTPRN (protein tyrosine phosphatase receptor type N)
- SLC30A5 (solute carrier family 30 member 5)
- CA4 (carbonic anhydrase 4)
- SYT3 (synaptotagmin 3)
- SCG3 (secretogranin III)
- SNTB2 (syntrophin beta 2)
- PTPRN2 (protein tyrosine phosphatase receptor type N2)
- KIF1A (kinesin family member 1A)
- SPRED2 (sprouty related EVH1 domain containing 2)
- RAB11FIP5 (RAB11 family interacting protein 5)
- SYT9 (synaptotagmin 9)
- ITPR3 (inositol 1,4,5-trisphosphate receptor type 3)
- TSPAN6 (tetraspanin 6)
- SYT6 (synaptotagmin 6)
- LOC702851
- SLC30A8 (solute carrier family 30 member 8)
- CDC50A (cell division cycle 50 P4-ATPase accessory subunit A)
- KIF1B (kinesin family member 1B)
- CPE (carboxypeptidase E)
- VAMP7 (vesicle associated membrane protein 7)
- PAM (peptidylglycine alpha-amidating monooxygenase)
- ITPR2 (inositol 1,4,5-trisphosphate receptor type 2)
- SCGN (secretagogin, EF-hand calcium binding protein)
- RPH3AL (rabphilin 3A like (without C2 domains))

Further genes annotated to more specific terms (169):
A0A5F7ZJN7, A0A5F8A6E2, A0A5F8AGU7, A0A5F8AUC0, AFTPH, AHRR, AMPH, ANP32E, AP1B1, AP1G1, AP1G2, AP1M1, AP1M2, AP1S1, AP1S2, AP1S3, AP4B1, ATM, ATP2B1, ATP6AP2, ATP6V0A1, ATP6V0C, ATP6V1B2, ATP6V1C1, ATP6V1F,
ATP6V1G1, ATP6V1G2, ATP6V1G3, BCL2L1, BORCS5, CIDEB, CLBA1, CLCN3, CLTA, CLTB, CLTC, CLTCL1, CPLX3, DGKI, DLG2, DNM1L, DOC2A, DTNBP1, EPHX4, F7HKL3, GABRA2, GOSR2, GPR151, H9H2Y6, ICA1,
KLHL12, LAMP5, LOC100426197, LOC106995452, LOC106996081, LOC106996676, LOC107000847, LOC114677611, LOC694372, LOC714964, LOC715737, LOC719702, LOC720132, LOC720309, LOC720351, LOC721575, LOC722711, LOC723473, LRRK2, MAMU-A, MAMU-A3, MAMU-AG, MAMU-B, MAMU-B18, MAMU-E,
MAMU-F, MAMU-I, MCTP1, MCTP2, OTOF, PDCD6, PEF1, PHAF1, PHF24, PRRT1, PTPRS, RAB26, RAB3A, RAB3B, RAB5A, RAC1, RASSF9, RPH3A, SAR1A, SAR1B, SCAMP1, SCAMP5, SCAP, SEC13, SEC16A,
SEC16B, SEC22B, SEC23A, SEC23B, SEC23IP, SEC24A, SEC24B, SEC24C, SEC24D, SEC31A, SEC31B, SEMA4C, SLC17A5, SLC17A6, SLC17A7, SLC17A8, SLC18A1, SLC18A2, SLC18A3, SLC18B1, SLC30A3, SLC32A1, SLC35D3, SLC35F1, SLC35G2,
SLC5A7, SLC9B2, SNAPIN, SNCA, SREBF1, SREBF2, STX10, STX17, STX1A, STX1B, STX6, SV2A, SV2B, SV2C, SVOP, SYN1, SYN2, SYN3, SYNDIG1, SYNPR, SYNRG, SYP, SYPL1, SYPL2, SYT1,
SYT12, SYT13, SYT2, SYT5, SYT7, SYT8, TAFA4, TICAM2, TMED7, TMEM163, UNC13A, UNC13B, UNC13C, USO1, VAMP2, VMA21, VTI1A, VTI1B, ZNRF1

Identifier: GO:0030658
Synonyms: constitutive secretory pathway transport vesicle membrane
Parent terms: is a cytoplasmic vesicle membrane; is a bounding membrane of organelle; part of transport vesicle
Child terms with annotated genes: ER to Golgi transport vesicle membrane (59); trans-Golgi network transport vesicle membrane (18); cytoplasmic side of transport vesicle membrane (1); exocytic vesicle membrane (97)
